# adhesion of symbiont to host

Organism: Sus scrofa
Source: Gene Ontology annotations
Aspect: biological process
Evidence codes: IEA electronic annotation

The attachment of a symbiont to its host via either adhesion molecules, general stickiness, or other mechanisms. The host is defined as the larger of the organisms involved in a symbiotic interaction.

Genes annotated directly (2):
- SCARB1 (scavenger receptor class B member 1): involved in, IEA
- ICAM1 (intercellular adhesion molecule 1): involved in, IEA

Further genes annotated to more specific terms (4):
- ACE2 (angiotensin converting enzyme 2)
- TMPRSS2 (transmembrane serine protease 2)
- LRRC15 (leucine rich repeat containing 15)
- GAS6 (growth arrest specific 6)

Identifier: GO:0044406
Synonyms: adhesion to other organism involved in symbiotic interaction
Parent terms: is a biological process involved in interaction with host
Child terms with annotated genes: adhesion of symbiont to host cell (5)
